Organism: Mus musculus
Source: Gene Ontology annotations
Aspect: biological process
Evidence codes: IBA biological aspect of ancestor; IDA direct assay; IEA electronic annotation; ISO sequence orthology

Genes annotated directly (7):
- Thbs1 (thrombospondin 1): involved in, ISO
- Il12a (interleukin 12a): acts upstream of, ISO
- Dll4 (delta like canonical Notch ligand 4): involved in, IEA; ISO
- Ngfr (nerve growth factor receptor (TNFR superfamily, member 16)): involved in, IEA; ISO
- Il12b (interleukin 12b): acts upstream of, ISO
- Pdcd10 (programmed cell death 10): involved in, ISO
- Mmrn2 (multimerin 2): involved in, IDA PMID:25745997; IBA; IEA; ISO

Complexes and other annotated entities (1):
- Multimerin-2 complex: involved in, IDA PMID:25745997

GO term: negative regulation of blood vessel endothelial cell proliferation involved in sprouting angiogenesis
Any process that stops, prevents or reduces the frequency, rate or extent of blood vessel endothelial cell proliferation involved in sprouting angiogenesis.
Identifier: GO:1903588
Synonyms: down regulation of blood vessel endothelial cell proliferation involved in sprouting angiogenesis; down-regulation of blood vessel endothelial cell proliferation involved in sprouting angiogenesis; downregulation of blood vessel endothelial cell proliferation involved in sprouting angiogenesis
Parent terms: is a negative regulation of endothelial cell proliferation; is a regulation of blood vessel endothelial cell proliferation involved in sprouting angiogenesis
Regulates: negatively regulates blood vessel endothelial cell proliferation involved in sprouting angiogenesis
